ABCB6
Homo sapiens, miEAA, miRTarBase mature

microRNAs (3):
hsa-miR-1-3p, hsa-miR-26b-5p, hsa-miR-7113-5p
